Compound: Dronedarone
Species: Homo sapiens
Database: DSigDB
Evidence: approved drug, PubChem bioassay activity

Targets (5):
- AR (androgen receptor): Potency 26.8325 uM
- CYP19A1 (cytochrome P450 family 19 subfamily A member 1): Potency 29.8493 uM
- KCNH2 (potassium voltage-gated channel subfamily H member 2): IC50 0.31623 uM
- HSPB1 (heat shock protein family B (small) member 1): Ratio Potency (uM) 29.847 uM
- TDP1 (tyrosyl-DNA phosphodiesterase 1): Potency 4.7318 uM; Potency 5.9569 uM
